GO term: negative regulation of retinal ganglion cell axon guidance
Species: Rattus norvegicus
Database: Gene Ontology annotations
Description: Any process that decreases the frequency, rate, or extent of retinal ganglion cell axon guidance, the process in which the migration of an axon growth cone of a retinal ganglion cell (RGC) is directed to its target in the brain in response to a combination of attractive and repulsive cues.
Identifier: GO:0090260
Parent terms: is a regulation of retinal ganglion cell axon guidance; is a negative regulation of axon guidance
Regulates: negatively regulates retinal ganglion cell axon guidance
Aspect: biological process
Evidence codes: ISO sequence orthology

Genes annotated directly (1):
- Slit2 (slit guidance ligand 2): involved in, ISO
